Organism: Homo sapiens
Source: Harmonizome dataset GeneRIF Biological Term Annotations
Set type: biological term
Association: gene-biological term associations from literature-supported statements describing functions of genes
Measurement: association by literature curation

Genes (7):
HTR3B, CYP2D6, CYP3A4, SLC6A4, HTR3A, ABCB1, NR1I3

Set: antiemetic
